Organism: Homo sapiens
Source: Enrichr library DisGeNET
Set type: genes associated with a disease
Resource: https://www.disgenet.org

Genes (10):
CDON, CFC1, GDF1, GPC3, GPC4, MMP21, MYCN, NPHP3, RAB23, ZIC3

Set: Polysplenia
